Organism: Homo sapiens
Source: ChEA3 tissue library, skin
Content: genes co-expressed with the factor in samples of this tissue

Co-expressed genes (300):
AKT1, MBD3, PPP1R9B, FBXW5, ARHGDIA, NELFB, RABL6, SLC4A2, STK11, FKBP8, OGFR, RAB1B, FZR1, ATAD3A, PPP6R1, TAOK2, LRRC45, RAB5C, SEPTIN9, TMEM250, GNA11, SZRD1, PFKL, ZNF787, ZNF205,
MAF1, CDC37, GNB2, CHMP1A, PPP1R12C, MAP2K2, RAB35, CORO1B, CSNK1G2, MGAT4B, TP53I13, SART1, LMNA, HGS, PTPA, SENP3, TBC1D9B, YKT6, STUB1, STARD3, USF2, U2AF2, TSC22D4, DAPK3, GNL1,
AP2A1, MTCH1, IRF2BP1, HSF1, PLEKHM2, SSBP4, TAF6L, NIBAN2, RBM42, REXO1, RAB11FIP3, ELK1, TRIR, CEP131, NCS1, PIK3R2, MAD1L1, IMPDH1, SLC38A10, DPP7, TSPAN4, UBXN6, AKT2, SCAF1, DDX54,
RIC8A, BTBD2, DOHH, LRFN4, USP5, NADK, TELO2, RALY, CCDC106, TRAF7, RPS6KA4, LMF2, CALM3, SDF4, SCYL1, INO80E, COPE, MAZ, UBE2M, ZBTB45, NUCB1, ARL6IP4, RNF40, AGPAT2, TLE5,
PPP1R37, GTPBP6, ATXN7L3, SBF1, ZNF653, AP1S1, ABHD17A, MAPKAPK2, APH1A, ANAPC2, ZNF865, KEAP1, LZTS2, KIF1C, GPAA1, PNPLA6, DNAJC5, ZC3H7B, MYO9B, SGTA, PTGES2, PRKCSH, PELI3, PKN1, TRABD,
CLPTM1L, BAG6, STRN4, CD151, EVI5L, PLOD3, NSMF, GIPC1, MGAT1, UBTD1, NCLN, NR1H2, KLF16, INF2, PES1, PPP5C, INTS1, PPP1R14B, ZNF316, CTDSP1, ERF, MLLT1, THOP1, USP20, UBE2J2,
WDR81, MRPS34, ACADS, GYS1, FAAP100, CSK, ZNF358, PGAP6, GNAI2, USP35, RCC1L, DRAP1, RANGAP1, TRMT61A, TMEM259, B4GALT2, RP11-343C2.11, VARS1, CIC, WIZ, PEX10, GIT1, DGKZ, ESRRA, GJD3,
CFL1, PPP6R2, SNX8, SLC52A2, SORBS3, SUPT5H, POLDIP2, UPF1, RP11-80H5.5, KCTD17, CLTA, RTEL1, SURF4, IRAK1, SH3BP5L, PSMD3, CRTAP, SLC66A2, MAP7D1, TMUB1, ANXA6, CAPN15, MEPCE, CDIPT, ZNF777,
KIFC3, HOMER3, PRXL2B, PPP4C, ADRM1, ADAT3, RNH1, EGLN2, RAI1, FPGS, RPP25, DHX37, PFN1, URM1, ZBTB22, MACROD1, TRIP6, CACTIN, MED16, LRP3, INPPL1, ARAP1, TMEM129, PHRF1, EML3,
PRPF19, MIB2, CIZ1, TSR3, WDTC1, DYNC2I2, PIGQ, RNF126, NACC1, CLUH, PFKP, FASTK, INTS5, NEURL4, SGSM3, ABHD12, CD2BP2, LONP1, PPM1F, DUS3L, DVL1, SPATA2L, GRINA, VPS18, AKT1S1,
SCRIB, NBL1, RANBP3, EIF5A, TNIP2, PDAP1, TMEM184B, BAX, MRPL41, MYO1C, MTA2, PPP1R16A, LEMD2, TPRN, CHTF8, CHD3, ARFGAP1, SNPH, GPS1, MAFK, GFER, ISOC2, EXOC7, CDK16, BOP1,
PPAN-P2RY11, SLX9, FBXL19, RPS6KA2, DDRGK1, PRKACA, OS9, TSSC4, TBL3, PEX5, WASH7P, PIEZO1, BCAR1, TWF2, PLXNB2, MZT2B, HDGF, ZNF837, GUK1, MTSS2, CHMP4B, ZBTB47, CTSZ, SMG5, GATAD2A

Transcription factor: CENPB (centromere protein B)
